HDAC6 degrader-5
Homo sapiens, Probes & Drugs

Targets (11):
- HDAC10 (histone deacetylase 10): biochemical pActivity 5.74
- HDAC5 (histone deacetylase 5): biochemical pActivity 5.65
- HDAC1 (histone deacetylase 1): biochemical pActivity 5.91
- HDAC8 (histone deacetylase 8): biochemical pActivity 6.31
- HDAC3 (histone deacetylase 3): biochemical pActivity 5.86
- HDAC6 (histone deacetylase 6): biochemical pActivity 8.3
- HDAC4 (histone deacetylase 4): biochemical pActivity 5.66
- HDAC9 (histone deacetylase 9): biochemical pActivity 5.75
- HDAC11 (histone deacetylase 11): biochemical pActivity 6.16
- HDAC2 (histone deacetylase 2): biochemical pActivity 5.69
- HDAC7 (histone deacetylase 7): biochemical pActivity 5.95
